Organism: Homo sapiens
Source: miEAA, NPInter mature

microRNAs (12):
hsa-miR-10a-3p, hsa-miR-10b-3p, hsa-miR-1182, hsa-miR-183-3p, hsa-miR-202-3p, hsa-miR-3150a-3p, hsa-miR-3175, hsa-miR-339-3p, hsa-miR-504-5p, hsa-miR-515-3p, hsa-miR-519e-3p, hsa-miR-545-3p

microRNA set: VNN1
